mitochondrial complex IV deficiency nuclear type 18
Drosophila melanogaster, Alliance of Genome Resources disease annotations

A COX deficiency, benign infantile mitochondrial myopathy that has material basis in homozygous or compound heterozygous mutation in the COX6A2 gene on chromosome 16p11.2.

Identifier: DOID:0070503
Synonyms: COX6A2-related condition; MC4DN18
Parent terms: is a autosomal recessive disease; is a COX deficiency, benign infantile mitochondrial myopathy
Evidence codes: IEA electronic annotation

Associated genes (3):
- COX6AL (Cytochrome c oxidase subunit 6A-like): implicated via orthology, IEA based on COX6A2 (Hsa)
- COX6AL2 (Cytochrome c oxidase subunit 6A-like 2): implicated via orthology, IEA based on COX6A2 (Hsa)
- levy (levy): implicated via orthology, IEA based on COX6A2 (Hsa)
